Organism: Homo sapiens
Source: DisGeNET, all sources
Class: Finding

Score 0.1 to 0.3 (6):
- TPP1 (tripeptidyl peptidase 1)
- CLN3 (CLN3 lysosomal/endosomal transmembrane protein, battenin)
- CLN5 (CLN5 lysosomal BMP synthase)
- CLN8 (CLN8 transmembrane ER and ERGIC protein)
- CLN6 (CLN6 transmembrane ER protein)
- DNAJC5 (DnaJ heat shock protein family (Hsp40) member C5)

Disease: Curvilinear intracellular accumulation of autofluorescent lipopigment storage material
UMLS: C1836852
